parotid duct
Mus musculus, Alliance of Genome Resources curated wild-type expression

Identifier: EMAPA:36563
Parent terms: is a salivary duct; part of parotid gland
Aspect: anatomical structure

Genes expressed here (10):
- Acta2 (actin alpha 2, smooth muscle, aorta): (TS28, immunohistochemistry) PMID:29181608
- Krt13 (keratin 13): (TS27, immunohistochemistry) PMID:29181608; (TS28, immunohistochemistry) PMID:29181608
- Krt14 (keratin 14): (TS28, immunohistochemistry) PMID:29181608; (TS27, immunohistochemistry) PMID:29181608
- Krt18 (keratin 18): (TS28, immunohistochemistry) PMID:29181608; (TS27, immunohistochemistry) PMID:29181608
- Krt19 (keratin 19): (TS28, immunohistochemistry) PMID:29181608
- Krt4 (keratin 4): (TS27, immunohistochemistry) PMID:29181608; (TS28, immunohistochemistry) PMID:29181608
- Krt5 (keratin 5): (TS27, immunohistochemistry) PMID:29181608; (TS28, immunohistochemistry) PMID:29181608
- Krt7 (keratin 7): (TS27, immunohistochemistry) PMID:29181608; (TS28, immunohistochemistry) PMID:29181608
- Krt8 (keratin 8): (TS28, immunohistochemistry) PMID:29181608; (TS27, immunohistochemistry) PMID:29181608
- Mki67 (antigen identified by monoclonal antibody Ki 67): (TS28, immunohistochemistry) PMID:29181608; (TS27, immunohistochemistry) PMID:29181608
